# Glaucine Methiodide

Organism: Homo sapiens
Source: DSigDB
Evidence: Therapeutic Target Database

Inhibitor (4):
CHRFAM7A CHRNA4 CHRNA7 CHRNB2
